# Experimental Lung Inflammation

Organism: Homo sapiens
Source: Harmonizome dataset DisGeNET Gene-Disease Associations
Set type: disease
Association: gene-disease associations curated from genetic association studies
Measurement: genetic association by data aggregation from genome-wide association and other genetic association studies

Genes (54):
- ABCF1 (ATP binding cassette subfamily F member 1)
- AGT (angiotensinogen)
- AHR (aryl hydrocarbon receptor)
- CASP1 (caspase 1)
- CCL11 (C-C motif chemokine ligand 11)
- CCL17 (C-C motif chemokine ligand 17)
- CCL19 (C-C motif chemokine ligand 19)
- CCL2 (C-C motif chemokine ligand 2)
- CCL20 (C-C motif chemokine ligand 20)
- CCL24 (C-C motif chemokine ligand 24)
- CCL4 (C-C motif chemokine ligand 4)
- CCL7 (C-C motif chemokine ligand 7)
- CCL8 (C-C motif chemokine ligand 8)
- CCR1 (C-C motif chemokine receptor 1)
- CCR2 (C-C motif chemokine receptor 2)
- CCR6 (C-C motif chemokine receptor 6)
- CCR9 (C-C motif chemokine receptor 9)
- CD40LG (CD40 ligand)
- CSF2 (colony stimulating factor 2)
- CX3CL1 (C-X3-C motif chemokine ligand 1)
- CXCL1 (C-X-C motif chemokine ligand 1)
- CXCL5 (C-X-C motif chemokine ligand 5)
- CXCL9 (C-X-C motif chemokine ligand 9)
- CXCR2 (C-X-C motif chemokine receptor 2)
- CXCR3 (C-X-C motif chemokine receptor 3)
- EGR1 (early growth response 1)
- HMOX1 (heme oxygenase 1)
- IFNG (interferon gamma)
- IKBKB (inhibitor of nuclear factor kappa B kinase subunit beta)
- IL13 (interleukin 13)
- IL17A (interleukin 17A)
- IL18 (interleukin 18)
- IL1B (interleukin 1 beta)
- IL1R1 (interleukin 1 receptor type 1)
- IL1R2 (interleukin 1 receptor type 2)
- IL2RB (interleukin 2 receptor subunit beta)
- IL33 (interleukin 33)
- IL4 (interleukin 4)
- IL5RA (interleukin 5 receptor subunit alpha)
- IL6 (interleukin 6)
- IL6ST (interleukin 6 cytokine family signal transducer)
- ITGB2 (integrin subunit beta 2)
- MYD88 (MYD88 innate immune signal transduction adaptor)
- MYLK (myosin light chain kinase)
- PARP1 (poly(ADP-ribose) polymerase 1)
- PF4 (platelet factor 4)
- POMC (proopiomelanocortin)
- SIRT1 (sirtuin 1)
- SPP1 (secreted phosphoprotein 1)
- TGFB1 (transforming growth factor beta 1)
- TLR4 (toll like receptor 4)
- TNF (tumor necrosis factor)
- TNFRSF1A (TNF receptor superfamily member 1A)
- TNFRSF1B (TNF receptor superfamily member 1B)

Link: https://www.disgenet.org/browser/0/1/0/C0887898
